KARPAS299
Homo sapiens, Harmonizome dataset CCLE Cell Line Gene Mutation Profiles

Set type: cell line
Association: gene-cell line associations by mutation of gene in cell line
Measurement: gene mutation by hybrid capture sequencing

Genes (74):
- AAK1 (AP2 associated kinase 1)
- ABCA3 (ATP binding cassette subfamily A member 3)
- ADAM28 (ADAM metallopeptidase domain 28)
- ADAMTS2 (ADAM metallopeptidase with thrombospondin type 1 motif 2)
- ADGRG4 (adhesion G protein-coupled receptor G4)
- AKAP12 (A-kinase anchoring protein 12)
- AURKC (aurora kinase C)
- BCR (BCR activator of RhoGEF and GTPase)
- BIK (BCL2 interacting killer)
- CACNB2 (calcium voltage-gated channel auxiliary subunit beta 2)
- CAMK2A (calcium/calmodulin dependent protein kinase II alpha)
- CATSPERB (catsper channel auxiliary subunit beta)
- CCDC6 (coiled-coil domain containing 6)
- CCND3 (cyclin D3)
- CEP43 (centrosomal protein 43)
- CHIC2 (cysteine rich hydrophobic domain 2)
- CLTCL1 (clathrin heavy chain like 1)
- COQ8A (coenzyme Q8A)
- CTBP2 (C-terminal binding protein 2)
- CXCL12 (C-X-C motif chemokine ligand 12)
- DDR1 (discoidin domain receptor tyrosine kinase 1)
- DICER1 (dicer 1, ribonuclease III)
- EDN1 (endothelin 1)
- EIF4E (eukaryotic translation initiation factor 4E)
- EP300 (EP300 lysine acetyltransferase)
- EPS15 (epidermal growth factor receptor pathway substrate 15)
- ERLIN2 (ER lipid raft associated 2)
- FBN1 (fibrillin 1)
- FGFR3 (fibroblast growth factor receptor 3)
- FLI1 (Fli-1 proto-oncogene, ETS transcription factor)
- FN1 (fibronectin 1)
- FZD1 (frizzled class receptor 1)
- GRIA3 (glutamate ionotropic receptor AMPA type subunit 3)
- GUCY2C (guanylate cyclase 2C)
- HIF1A (hypoxia inducible factor 1 subunit alpha)
- HNF1A (HNF1 homeobox A)
- IGF1R (insulin like growth factor 1 receptor)
- IKBKB (inhibitor of nuclear factor kappa B kinase subunit beta)
- ILK (integrin linked kinase)
- ITGB6 (integrin subunit beta 6)
- ITPR2 (inositol 1,4,5-trisphosphate receptor type 2)
- JAG2 (jagged canonical Notch ligand 2)
- MAF (MAF bZIP transcription factor)
- MAML3 (mastermind like transcriptional coactivator 3)
- MAP3K1 (mitogen-activated protein kinase kinase kinase 1)
- MAP3K14 (mitogen-activated protein kinase kinase kinase 14)
- MAP3K5 (mitogen-activated protein kinase kinase kinase 5)
- MAPKAPK3 (MAPK activated protein kinase 3)
- MLLT6 (MLLT6, PHD finger containing)
- MYH1 (myosin heavy chain 1)
- MYLK (myosin light chain kinase)
- NCAM1 (neural cell adhesion molecule 1)
- NCOA3 (nuclear receptor coactivator 3)
- NPRL2 (NPR2 like, GATOR1 complex subunit)
- NR1H2 (nuclear receptor subfamily 1 group H member 2)
- NR3C1 (nuclear receptor subfamily 3 group C member 1)
- NUP98 (nucleoporin 98 and 96 precursor)
- PAX3 (paired box 3)
- PLCB2 (phospholipase C beta 2)
- PRKCH (protein kinase C eta)
- PRKDC (protein kinase, DNA-activated, catalytic subunit)
- PTCH2 (patched 2)
- PTPRC (protein tyrosine phosphatase receptor type C)
- RECQL4 (RecQ like helicase 4)
- SETDB1 (SET domain bifurcated histone lysine methyltransferase 1)
- STAT5A (signal transducer and activator of transcription 5A)
- STK31 (serine/threonine kinase 31)
- TLK1 (tousled like kinase 1)
- TOP1 (DNA topoisomerase I)
- TOP2A (DNA topoisomerase II alpha)
- TP53 (tumor protein p53)
- TTBK1 (tau tubulin kinase 1)
- VEGFC (vascular endothelial growth factor C)
- WRN (WRN RecQ like helicase)
